PFOCR Pathway Figure Associations 2023
Organism: Homo sapiens
Source: Harmonizome

PMC2933905__F2: ATM, BAX, FAS, SSB
  Distinct functions for TPPII in the nucleus and cytosol (Pathway Figure Optical Character Recognition, )
PMC2811067__F2: AHR, ARNT, HIF1A, KEAP1, MAF, MTF1
  Some of the stress response transcription factor pathways with homologs in N (Pathway Figure Optical Character Recognition, )
PMC2131730__F4: CD14, LBP, MYD88, TIRAP, TLR4
  LPS signals the TLR4 pathway on an APC (i.e., monocyte or dendritic cell) (Pathway Figure Optical Character Recognition, )
PMC309600__F9: SMAD1, SMAD4, SMAD6
  Working model for Smad6 functions in BMP signaling (Pathway Figure Optical Character Recognition, )
PMC3018096__F1: FYN, GAB2, GRB2, LAT2
  Adapters in the organization of mast cell signaling (Pathway Figure Optical Character Recognition, )
PMC3046044__F1: CDH1, PTEN, UNK
  Molecular mechanisms involved in nasopharyngeal carcinoma (NPC) development (Pathway Figure Optical Character Recognition, )
PMC3193404__F1: ATM, CD40, CRIPT, TLR4, TRAF2
  NFKB signaling pathways initiated by TLR4, TCR, TNF receptor 1, CD40 and genotoxic stress (Pathway Figure Optical Character Recognition, )
PMC2718491__F3: ABI1, ABI2, ABI3, CDC42, SHD, SRA1
  Multiple regulatory pathways for N-WASP and WAVE2 activation (Pathway Figure Optical Character Recognition, )
PMC1421247__F3: EGF, MYC, SRC
  Molecular Biology of Barrett's Adenocarcinoma (Pathway Figure Optical Character Recognition, )
PMC2121320__F2: BCAS3, HIF1A, MTA1, MTA2, MTA3, WNT4
  MTA family of coregulators in nuclear receptor biology and pathology (Pathway Figure Optical Character Recognition, )
PMC2446520__F1: ENG, GAL, GALE, GALT, GLE1
  The GNB/LNB pathway and related enzymes (Pathway Figure Optical Character Recognition, )
PMC3199545__F1: ARC, BDNF, PDYN
  Schematic diagram illustrating some of the major abnormalities related to sensitized D1R-signaling and associated to LID (Pathway Figure Optical Character Recognition, )
PMC3131090__F1: ATG12, ATG3, MTOR, ULK1
  Negative regulation of the autophagy pathway (Pathway Figure Optical Character Recognition, )
PMC2782488__F3: CCL2, CXCL1, IL6R, SOCS3, STAT3
  Cytokine signaling modules in inflammatory responses (Pathway Figure Optical Character Recognition, )
PMC1993849__F7: MSC, STAT3, TNF
  Ischemic/hypoxic effects on cardiac myocytes and stem cells (Pathway Figure Optical Character Recognition, )
PMC2615542__F2: BAX, BID, FADD, FAS, RELA, XIAP
  Luteolin, a flavonoid with potentials for cancer prevention and therapy (Pathway Figure Optical Character Recognition, )
PMC2736107__S2: AR, ARX, CAT
  In addition to the hypothesis outlined in , a number of other mechanistic pathways could potentially lead to the formation of products 3-5 () (Pathway Figure Optical Character Recognition, )
PMC2769052__F9: IFNG, MTOR, STAT3, TSC2
  Schematic representation of a potential mechanism of IFN-Gamma- and STAT3-dependent cell growth modulated by TSC2/mTOR signaling pathway (Pathway Figure Optical Character Recognition, )
PMC1905845__S1: BAD, FADD, FAS, MTOR, PLG, PTEN
  Schematic representation showing the plausible signaling events from uPAR integrin complex (Pathway Figure Optical Character Recognition, )
PMC2966547__F1: BHMT, CBS, MTHFR
  Homocysteine metabolic pathways (Pathway Figure Optical Character Recognition, )
PMC1316260__F6: EGF, PLCG1, SHE
  Computational modelling of the receptor-tyrosine-kinase-activated MAPK pathway (Pathway Figure Optical Character Recognition, )
PMC2736291__F2: BAD, GSK3B, PDK1, PTEN
  Diagram shows the cell signaling pathways, which were involved in postconditioning (Pathway Figure Optical Character Recognition, )
PMC1481516__F2: CIT, CS, MAL
  Metabolic pathway and bioenergetics of net citrate production in prostate cells (Pathway Figure Optical Character Recognition, )
PMC3069071__F7: BAX, BID, SMO, XIAP
  Hedgehog Inhibition Promotes a Switch from Type II to Type I Cell Death Receptor Signaling in Cancer Cells (Pathway Figure Optical Character Recognition, )
PMC2739756__F3: DR1, FGF19, FGFR4, HNF4A
  FXR regulation of enterohepatic circulation of bile acid (Pathway Figure Optical Character Recognition, )
PMC2901146__F2: C9, KLHL27, PAM
  Taxol biosynthetic pathway (Pathway Figure Optical Character Recognition, )
PMC2760340__F2: GRB2, MTOR, NF1, PTEN
  Representation of NF1 interactions with the Ras and PI3K pathways (Pathway Figure Optical Character Recognition, )
PMC2947178__F8: CIB1, CLP1, PRF1
  Model for the Coordinated Action of the Mating Types to Regulate Different Stages of Pathogenic Development of U (Pathway Figure Optical Character Recognition, )
PMC3159954__F2: IFIT3, IRF9, JAK1, PSMB8, STAT2, TYK2
  Antiretroviral Therapy Down-regulates Innate Antiviral Response Genes in Patients with AIDS in Sub-Saharan Africa (Pathway Figure Optical Character Recognition, )
PMC3099575__F5: BMP6, HAMP, HFE, ID1, SMAD7, TMPRSS6
  Model of relationship among Hfe, Tmprss6, and the Bmp/Smad signaling pathway in hepcidin regulation (Pathway Figure Optical Character Recognition, )
